Organism: Mus musculus
Source: MSigDB 2026.2.Mm, Mammalian Phenotype Ontology

Members (19):
Sik2 Pepd Cbl Mc1r Tmem79 Oca2 Sox10 Drd2 Hephl1 Trp53 Edar Cux1 Atrn a Mgrn1 Gnaq Gna11 Sox18 Mitf

Gene list: MP_DARKENED_COAT_COLOR
amount and distribution of yellow pigment (phaeomelanin) relative to black or brown pigment (eumelanin) is decreased when compared to wild-type agouti
Exact source: MP:0005409
